Organism: Mus musculus
Source: TFLink, small- and large-scale evidence

Targets (2):
Klf4, Klf2

Transcription factor: Kpna2 (karyopherin subunit alpha 2)
